# astral microtubule

Organism: Drosophila melanogaster
Source: Gene Ontology annotations
Aspect: cellular component
Evidence codes: IDA direct assay; IEA electronic annotation; TAS traceable author statement

Any of the spindle microtubules that radiate in all directions from the spindle poles and are thought to contribute to the forces that separate the poles and position them in relation to the rest of the cell.

Genes annotated directly (7):
- shot (short stop): located in, IDA PMID:15699215
- kl-2 (male fertility factor kl2): located in, IEA
- tacc (transforming acidic coiled-coil protein): located in, IDA PMID:10637228; TAS PMID:12325124
- Khc-73 (Kinesin heavy chain 73): colocalizes with, IDA PMID:16377571
- btv (beethoven): located in, IEA
- Dhc98D (Dynein heavy chain at 89D): located in, IEA
- alphaTub84B (alpha-Tubulin at 84B): located in, IDA PMID:18567627

Further genes annotated to more specific terms (2):
Klp67A, Klp10A

Identifier: GO:0000235
Parent terms: is a spindle microtubule; is a cytoplasmic microtubule; part of aster
Child terms with annotated genes: mitotic spindle astral microtubule (2)
